Organism: Pseudomonas aeruginosa PAO1
Source: Gene Ontology annotations
Aspect: molecular function
Evidence codes: IEA electronic annotation

Genes annotated directly (1):
- metE (5-methyltetrahydropteroyltriglutamate--homocysteine methyltransferase): enables, IEA

Further genes annotated to more specific terms (5):
ogt, tpm, PA3596, metH, ada

GO term: S-methyltransferase activity
Catalysis of the transfer of a methyl group to the sulfur atom of an acceptor molecule.
Identifier: GO:0008172
Parent terms: is a methyltransferase activity
Child terms with annotated genes: 5-methyltetrahydropteroyltriglutamate-homocysteine S-methyltransferase activity (1); methylated-DNA-[protein]-cysteine S-methyltransferase activity (3); thiopurine S-methyltransferase activity (1); methionine synthase activity (2)
